# nox3

Organism: Homo sapiens
Source: Harmonizome dataset GeneRIF Biological Term Annotations
Set type: biological term
Association: gene-biological term associations from literature-supported statements describing functions of genes
Measurement: association by literature curation

Genes (10):
- CYBA (cytochrome b-245 alpha chain)
- INS (insulin)
- NCF1C (neutrophil cytosolic factor 1C (pseudogene))
- NCF2 (neutrophil cytosolic factor 2)
- NOX1 (NADPH oxidase 1)
- NOX3 (NADPH oxidase 3)
- NOXO1 (NADPH oxidase organizer 1)
- RAC1 (Rac family small GTPase 1)
- SH3PXD2A (SH3 and PX domains 2A)
- VEGFA (vascular endothelial growth factor A)
